Organism: Danio rerio
Source: Gene Ontology annotations
Aspect: biological process
Evidence codes: IBA biological aspect of ancestor

Genes annotated directly (1):
- cep19 (centrosomal protein 19): involved in, IBA

GO term: trans-Golgi to periciliary membrane compartment transport
The directed movement of substances from the trans-Golgi network to the periciliary membrane compartment, the specialized region of the plasma membrane surrounding the base of the cilium including the ciliary pocket, via vesicle-mediated transport.
Identifier: GO:0097712
Parent terms: is a Golgi to plasma membrane transport; part of cilium assembly
